# drip205

Organism: Homo sapiens
Source: Harmonizome dataset GeneRIF Biological Term Annotations
Set type: biological term
Association: gene-biological term associations from literature-supported statements describing functions of genes
Measurement: association by literature curation

Genes (7):
- HNF4A (hepatocyte nuclear factor 4 alpha)
- VDR (vitamin D receptor)
- NCOA3 (nuclear receptor coactivator 3)
- RXRA (retinoid X receptor alpha)
- NR1H4 (nuclear receptor subfamily 1 group H member 4)
- ESR1 (estrogen receptor 1)
- MED1 (mediator complex subunit 1)
